Organism: Homo sapiens
Source: Harmonizome dataset DisGeNET Gene-Disease Associations
Set type: disease
Association: gene-disease associations curated from genetic association studies
Measurement: genetic association by data aggregation from genome-wide association and other genetic association studies

Genes (19):
- GGTLC1 (gamma-glutamyltransferase light chain 1)
- SHBG (sex hormone binding globulin)
- SLC35F3 (solute carrier family 35 member F3)
- PTGIS (prostaglandin I2 synthase)
- TGM2 (transglutaminase 2)
- REN (renin)
- DRD2 (dopamine receptor D2)
- LOC102724197 (inactive glutathione hydrolase 2)
- ELN (elastin)
- TNFSF14 (TNF superfamily member 14)
- APOE (apolipoprotein E)
- ALB (albumin)
- CCHCR1 (coiled-coil alpha-helical rod protein 1)
- SELENBP1 (selenium binding protein 1)
- MMP12 (matrix metallopeptidase 12)
- DBP (D-box binding PAR bZIP transcription factor)
- MME (membrane metalloendopeptidase)
- PPARG (peroxisome proliferator activated receptor gamma)
- CRP (C-reactive protein)

Set: Systolic Hypertension
Link: https://www.disgenet.org/browser/0/1/0/C0221155
